Organism: Macaca mulatta
Source: Gene Ontology annotations
Aspect: biological process
Evidence codes: IBA biological aspect of ancestor; IEA electronic annotation

Genes annotated directly (4):
- CEP44 (centrosomal protein 44): involved in, IEA; IBA
- CNTLN (centlein): involved in, IEA; IBA
- RTTN (rotatin): involved in, IBA
- SGO1 (shugoshin 1): involved in, IBA; IEA

Genes annotated directly: involved in, IEA (6):
CCDC102B CEP135 CEP68 CROCC DCTN1 NIN

GO term: centriole-centriole cohesion
The cell cycle process in which the two centrioles within a centrosome remain tightly paired.
Identifier: GO:0010457
Parent terms: is a cell cycle process; part of centrosome cycle
